CCND2 (cyclin D2) (part 2 of 2)
Homo sapiens, TFLink, small- and large-scale evidence

Targets, continued:
EIF3G, MTFR1, PIK3CG, CENPK, PFKFB4, SERP1, RHOH, LSG1, TOMM22, DCBLD1, TMPPE, TMEM128, PDCD6, ANKFY1, CMAS, MPHOSPH8, FSIP1, NUAK2, IFT25, LANCL1, LBHD1, ECI2, RPL29, COX6B1, FTL,
ASB13, ABHD13, IFT22, RHBDD2, RASSF4, ALDOA, DENND1A, STAP2, RPN1, EDC3, BBC3, DEPDC1, NDC80, FAM89B, FKBP4, PRKAG1, NAP1L4, TOR3A, ISG20L2, NT5C3B, ASH2L, FABP5, PQBP1, C2orf76, TRAF4,
SENP5, TNFRSF10A, ASXL1, FBXW5, LONP2, UROD, PRUNE1, MRPL44, H2BC9, SNAI1, SRD5A1, KCNA2, PABPN1, PRDM8, TMEM42, NOP2, MAP2K1, XKR9, SMARCB1, NKTR, ZNF862, CXXC5, TNRC6B, ZKSCAN3, PMEL,
NSDHL, GOSR2, QPCTL, CD274, ABT1, CDK10, CEP78, ZNFX1, S100A11, RTEL1, CLASRP, SOD1, EEF1AKMT3, ADAP1, OCEL1, COMMD6, CLCN3, DAPK3, ORMDL3, POLR1F, TATDN2, UBAP2, RGS5, RBM39, IFNAR2,
HNRNPUL2-BSCL2, METTL4, ZNF519, TNFRSF1B, TRIM52, CPSF2, ASPSCR1, SMARCC1, RHOT2, TBL1X, FMC1, RPRD2, DEMA1, RNF113A, SNRPD3, COG5, TMSB10, MYBBP1A, TERF2, GPR108, PPP1R12A, ZNF546, WDR74, U2AF2, SIK2,
ARPC5, FBXO45, ZBTB14, NDUFAF3, CNOT9, MAN2C1, SRR, EPG5, NCKAP5L, PRMT9, TEX9, PABIR2, ERAP1, SNRK, BLOC1S5, GEMIN2, CDKN1A, H2BC21, ADAM9, PSENEN, MRPL41, RDH11, RMDN3, UXS1, ZNF75A,
IARS2, SNRNP200, LEPR, VPS72, BTC, RPL15, VAMP4, CELSR2, PPP6C, BUB1B, TICRR, TNFRSF21, AASDH, SLCO3A1, CTCF, EIF3F, MYO18A, PCGF1, TRAPPC10, RER1, TMEM38A, MTHFD1, MRPL50, DNAJB2, ARV1,
CENPE, RUNX3, FJX1, MRPL53, MOSPD2, CCDC51, TXNRD3, HELZ, METTL3, ODAD1, INTS8, NEO1, TRIM65, PPFIBP2, JUNB, AFMID, FAM227B, NSMCE3, ATG14, TSNARE1, C1orf53, TTC14, HNRNPC, TRAM2, NT5DC3,
PIGC, ZNF280B, PSMB6, SDHC, ARMC6, ISOC1, PLS1, PITX1, PACRGL, FRAT2, ENPP4, UQCC3, IARS1, NCDN, FAM76B, NOXA1, TBCD, TTF1, RPL39L, RRP1B, ARL14EP, CYC1, DEPP1, NUS1, LLGL2,
SEC31A, TMEM94, PLK1, HACD2, TRAF2, FBXL18, COQ10A, GSK3A, ERMARD, KDM4B, BIN3, POLE, MTRFR, QARS1, WDR31, STARD7, GSTCD, ANKRD11, TRIM33, ZNF544, ENC1, CSNK1E, PAIP2B, SCOC, RPRD1B,
EXOC1, PCBD2, MKLN1, SYS1-DBNDD2, BRK1, GTF2E2, ARID4B, RSBN1L, MTF2, METTL18, SEMA3G, IDH3A, CNNM4, ERCC6, EEA1, SDHAF2, RPL41, PLAG1, DDX51, ERRFI1, FLVCR1, SVBP, FOXRED1, STMP1, DMAP1,
ANKRD17, ZBTB43, ZNF425, STX3, TICAM2, SAMD10, DISC1, HSPB9, MMP11, VPS18, EMC4, ZNF480, ZWINT, VPS28, AP4B1, PTK6, COX20, RAB5A, FADS1, POLR1H, YES1, PPP1R35, SPOPL, RPL22L1, FBXO24,
TEAD1, TAOK3, KANSL2, YIPF6, RGS14, ZNF652, BICD1, TTC4, SYTL2, AGBL5, GFM2, LRCH4, CETN3, FKBP8, MYOM2, IL16, WASHC2C, RNF122, POLR2L, PHF11, PABPC4, RIDA, C5AR2, RPS27A, TRIM61,
PRIMPOL, NKIRAS1, ZNF737, SEPTIN3, ALG3, KAT2A, CNIH4, ZNF451, RAB11B, IFT46, UBALD2, WDR47, PPP1R15B, BRWD1, HRH2, ZNF639, TSLIG3B, CAPN15, NDRG4, H2AC25, RAB5B, HNRNPU, EEF1E1-BLOC1S5, CASP3, PEX19,
RPUSD3, DYNLRB1, B4GALT3, SMTN, TBC1D20, HMGXB4, PMF1, CCDC61, MOSPD1, HARS2, SMAD5, ALCAM, KCTD8, RSRP1, LMBR1, SLC38A10, SLC30A5, SLC25A25, ZCRB1, POLR2A, RABL2B, DENND4B, SUZ12, PLRG1, MGAT5,
LSR, MTRF1L, ATF6B, MRPL38, C2orf42, ATXN2L, ZSCAN29, KIAA1191, PXT1, COQ5, HEXB, CCNH, ACSS2, TAF3, RPS3A, MCOLN1, MAML3, TMA7, NUP133, SPMIP4, WHAMM, RAI14, RAB5C, NDUFA11, GPI,
SUPT5H, HECA, CHCHD7, TIMM8A, PYCR2, ARMC10, CUEDC1, EZH2, TENT4B, DDA1, RBM45, TMEM267, FASTK, CWF19L1, ANXA5, WDR38, PKD2, H2BC14, NBPF14, FDX2, LAX1, ZBTB7B, PIGT, COP1, GAS2L1,
NPHP1, ALDH1L2, ZNF692, NDRG3, HGS, TACC3, SRP72, RBMXL1, PRKRA, FNDC3B, SPIN2B, ATP6V1C1, MYL5, GTPBP10, WDR11, H2BC11, ZSCAN12, PJVK, CDKL3, IPO11, HOOK2, PARG, CCDC3, TBC1D22A, HEXD,
TMEM123, ZNF79, SRP9, KDM3B, MPST, FNDC3A, GOLGA8A, ODAD3, TOB2, SCYL3, ARPC1B, IL15RA, MSL2, SLC4A1AP, NUDT16L1, TGOLN2, GORASP1, IRF7, KHDRBS3, NT5E, EFHB, NCOA5, BAHCC1, NGRN, ABHD11,
TEX10, PDZD8, ZNF410, ARMC5, LARP4B, FNTB, SAMD4B, ADA2, PSMC4, TSPAN4, MED9, TXNL4A, ASCC1, CDKL1, TRIM47, EPC1, MED1, NDUFAF2, KPNB1, HEYL, FRMD8, AGK, EXOSC9, CIRBP, LDLRAP1,
TMEM101, TMEM263, IGHMBP2, MSRB2, BMP4, MNAT1, SPTSSB, MBTD1, BAZ1B, SLC7A11, SMIM7, MYO5B, TMEM187, PPP1CA, RBM25, MIEN1, RCAN1, TMX1, MRPL52, BECN1, RPS3, NDUFS4, RPL9, PEA15, EDA,
PAFAH2, NOAZFP, GALNT3, TNS3, SLC25A39, APOBEC3D, PYCR1, ZNF772, MED4, RBM47, MRPL48, CEP57L1, LYSMD1, HLF, TNFRSF10B, ATAD5, SF3B5, ZNF607, RWDD2B, DEPDC1B, BARHL1, RAF1, LSM6, PCNA, TCEA2,
SF3A3, TCF12, WDR41, VBP1, NFKBIL1, FRMD5, MAN1B1, ZNF133, WNK1, ATG5, ZCWPW1, CNOT4, ZFAND1, TAF4, BTF3L4, USP22, H2AZ1, NARS2, HIGD2A, NOL3, RNF213, LRATD2, ALG13, MPPE1, HAPSTR1,
FTSJ1, SLC2A11, WASHC2A, STK11, LRRIQ3, PRPF6, RPL31, MSL1, NDUFB9, AOPEP, ZDHHC24, NRXN2, LRWD1, CCNL2, RPL36, AKAP7, ARMH3, EPM2A, C9orf40, CLUL1, ME2, EFHC2, RPS24, TRADD, ARHGEF37,
ATAD2B, COG1, SETD2, BLOC1S5-TXNDC5, PFN4, SLC7A7, FEN1, GADD45B, ZC3H8, TRNT1, KANSL3, GPAM, TMEM70, GPN1, PXMP2, VAMP1, USP27X, GPS1, AMACR, EVL, KLHL11, UTP25, SRPRB, RILP, DNAJA1,
IKBKB, TTC7B, UBE2S, RAVER1, CARD8, ZC3H7A, CNOT1, NXF1, DFFB, RSRC2, SLC3A2, GNB2, LRIG2, RPS6KB1, ZNF217, RPS20, SOWAHD, CCP110, MORN1, ATG101, MAPK1IP1L, DYNC2I1, UCHL3, ZNF774, NME4,
ERCC8, CLPX, FAHD1, CEBPD, CTSB, CHD1, UBR3, MZF1, RANBP6, ATG7, GOLGA5, PCGF5, HEXA, RPL32, ZRANB3, RUVBL2, BCL7C, PRRC2A, CPEB2, RPA1, SLC26A6, ARK2N, AQR, GLMN, ZBTB7A,
ZNF717, KSR2, FARP1, WDR55, OGFOD3, CEP104, FLCN, MACO1, PSMG3, C1QTNF6, CNOT8, HNRNPAB, FBXW7, CCND2, RAD18, STEAP1B, VPS9D1, ABCB6, PRDM4, LMO4, EDC4, MRPL30, LRRC57, PPP1R7, ZC3H3,
MAP3K11, IFFO1, SMARCD1, MRPS15, CCDC86, CHST8, SNAP91, PIM1, POLQ, SMARCA4, ZNF430, GBA1, C3orf86P, GAA, PCNX2, CMTR2, NBPF1, PIGH, UIMC1, UBXN8, BTG3, LACC1, NUDT4, C1orf159, ZNF398,
RPL28, ZSCAN32, COQ10B, POLA2, IGLV3-25, CFAP57, FNIP2, MMD, EPB41L1, ZNF623, ZNF670, DOT1L, PITHD1, UGP2, ARAF, SCARB2, PPP1CC, CLN5, PADI2, REPS1, NDUFAF1, ZKSCAN8, STIM2, ZBTB42, RECQL4,
PDIA3, DLST, GEMIN5, PKD2L2, ZNF121, DDX49, NHERF1, PRPF4, ZNF581, HASPIN, PCCA, CEBPB, MALSU1, RTL9, PHF21A, GCN1, ARHGDIA, IER5L, TES, SLC1A4, URM1, RPL6, ZNF391, NUDT21, KLHDC2,
RBAK, MAPK8, ZFAT, SOCS4, ING5, CRK, ST20, POLR2D, FGF7, IAH1, SLC35D1, CATSPERG, FZD8, COPS5, NR1H2, CNTD1, DECR2, UBE2D2, MRFAP1, GCSAM, SLC60A2, ATF4, UBALD1, ZC3H12A, NPAT,
EXD1, DTWD2, CHLSN, JUP, LUZP1, UBXN1, SEMA4F, B4GALT4, DPAGT1, PCP4, MBTPS2, SART3, TTLL1, SLC25A42, ZNF444, GFUS, JAGN1, BCL2, GNPTAB, PNPT1, GTF3A, CAD, C9orf78, AP1B1, PHRF1,
ACOT8, CSRNP1, SNRNP27, PIGM, GPSM3, CHMP6, LSM7, SH3GL1, ZNF770, HAGH, MAIP1, PYGO2, TBX1, USB1, SNX15, KDELR1, NPLOC4, MDC1, PDP2, LENG8, MRO, KBTBD2, USP54, QPCT, MANEAL,
PIERCE1, SCAF1, PIGL, HSPE1, LUC7L, EHD1, TRPM8, TIGD3, NAPEPLD, RNPS1, SKP2, PLA2G12A, HCCS, UGCG, IMP4, CLP1, ANP32E, CHCHD1, FBXL3, SFPQ, MFNG, MIR9-1HG, DNAJC1, MYDGF, AP1S3,
ARL16, KIAA0586, ZNF776, RASSF6, CHP1, UQCC2, EMID1, AKIRIN1, PFAS, PTEN, TCOF1, SNX32, DST, PTCD1, TOMM6, UQCRC1, RCBTB2, USF2, MPLKIP, TBC1D13, TMCO6, MIIP, EXOSC4, GOLGA8B, SPSB2,
RAB26, AAMDC, USP20, RPS6KB2, FASN, TMEM134, MXD1, ITGAL, NKAIN4, TNNI3K, FBXO41, GALNT14, AFG2B, LMNB1, NPRL3, NEK10, ERH, ALG10B, CCSER1, B3GAT3, PKD1, NSUN4, PCMT1, CRIPAK, DRAM1,
HNRNPA1, SLC25A20, PIP4P2, MTHFD2, HMOX2, CARHSP1, AKIRIN2, SERPINI1, CFL1, TUBA1B, CUTC, AIRIM, ZNF768, RUSC2, BOLA1, MAPK12, RPS29, SAXO6, PITPNA, STAT5A, ACO1, ZNF691, BRPF1, OS9, CDC42SE1,
ARF5, SPATA4, ORAI3, COPS8, WDFY1, DALRD3, HDAC1, TMEM161B, ABCA7, CLDN1, YIPF1, PPM1D, ARF3, NT5C2, CCDC121, CTPS1, POM121C, WDR91, PAXX, TCF4, NEURL2, UBTD1, CDKN1B, FAU, PLEKHO1,
TUSC2, BRD1, CWC15, MPG, MOXD1, MRPS27, HSD17B4, ZNF780B, CNOT6, KIAA0513, ADAM8, DUS2, ACTR3B, ERICH3, ALG1, RPP25L, RPS23, POLR1A, EBAG9, RRN3, GUF1, AURKAIP1, PAK5, PSMB3, TBCCD1,
SLC26A2, AP1S2, SNRPB, ROR2, OXR1, EFCAB11, NUSAP1, HGFAC, TIPE1, CCDC7, PTK2, BRINP2, DDX46, SDAD1, CEP97, PPAT, C16orf95, PPP6R3, ENTPD6, RTF2, BACH2, RPAP1, ANKRD6, USP15, SNRPC,
MED23, OGFOD1, CCDC66, PAIP1, DCAF11, CIC, MAD2L1, ATP6V1F, DMWD, DUS4L, VPS29, SLC31A2, RAD1, ZNF37A, SNAP23, MAP2K7, CBLN1, BCL9, ZPR1, GLG1, CHKB-CPT1B, FAAP100, CKS1B, ABLIM1, ADD1,
ARIH1, PHYH, LUC7L2, HDGF, KLLN, ZC3H13, GRINA, GDF5, DRAP1, RBAK-RBAKDN, MARCHF9, PLXNA2, ARF1, PGAM5, RPL18, ZNF506, IRF5, TOP2A, CT62, COPS9, KLF3, DCP2, SNF8, EXOC5, LMNB2,
INSIG2, TMEM59, UHRF1, SUPT3H, KEAP1, SCYL1, RNF24, CENPU, DIRAS2, NCBP2AS2, DCLRE1A, KCNN3, WIPF1, GLIPR2, BCL6, RNF43, ICMT, IRF4, MTF1, LIG4, TAF12, CRYZ, SPATA6, ZFTRAF1, CDS2,
CC2D1B, LRRC23, ECHS1, MED15, TRIB1, ETV6, SP3, LDLRAD4, TMEM217, DDX27, VPS33B, H2AC11, NYAP1, ANKRD13B, RPL27A, NASP, ATRX, SIK3, NSMCE1, TBC1D22B, ARRDC1, STAU2, KDM4D, MTMR9, GSTK1,
L2HGDH, H2BC15, TROAP, INPP5D, MAPKAPK2, MICOS10-NBL1, SDE2, EEF1AKMT1, PROSER1, LSM8, SEC16A, HEATR6, LIMD1, CHRAC1, CEP41, DET1, ZNF512B, IFI44L, GNL3, NDUFB3, MIA3, WDHD1, ACSL3, IL15, BTBD8,
ZMAT2, ARHGAP45, ATP7B, SLC7A6, DRC10, LURAP1L, SCPEP1, PIK3C2A, SCAMP5, GUSB, TMEM167B, NABP2, EFCAB6, ANKRD13A, ZNF700, MED31, MRPL39, CHD8, RALA, ENTPD7, EIF4A2, ST3GAL5, PIGU, ENKUR, ALKBH2,
MCUB, ERCC5, FYRD1, PTPRE, PRXL2B, CAB39, SFXN5, ZNF875, FBXO16, SUOX, NOL11, NPM3, NIT2, NUFIP2, MRPL10, SNRPE, REV3L, MYL6, ARSA, ABCA1, COL9A2, CFAP410, TMEM126B, CFAP210, GIT1,
PTGES2, ACBD3, BCAP29, INTS7, PTK2B, EEF1G, GDAP2, TM9SF2, FAM167A, SCAF8, REST, TMUB1, PDRG1, ACOT13, PRPF19, SDHAF1, DNAJB12, EPB41L5, CEP112, EIF3L, CACNB1, MAP2K3, UBE2D1, THAP3, ACYP1,
IL7R, ANKRD12, RPL11, PHB2, CDC25B, ARID1A, CHUK, PAK1IP1, LMTK2, RPS26, WDR83, MED21, TMEM185A, ITGA8, DPY19L1, TK2, MEGF10, STK17B, SH2B1, SLC30A1, TLN2, COX19, RTRAF, METTL5, QTMAN,
ILRUN, LUC7L3, C12orf43, C1D, CORO6, STARD3NL, MANF, GINS3, PAXIP1, MBD4, KPNA2, GPATCH2L, PRDM2, ITFG1, INO80, ENO1, ATRN, PRKAR2B, NDUFB10, CHID1, TCP11L1, SPEN, MAOA, PRPF18, FAM3C,
HBS1L, CIAO1, COMTD1, DENND2B, PSEN1, NUP214, EAF2, CCDC47, EME2, PKMYT1, OIP5, PGAP2, PSPH, MYO19, UBE2D4, ALAD, DHX30, FANCM, VPS51, PRKAB2, VPS13D, TPPP, CCDC107, GTF2A1, TMEM9,
PPP4C, MAZ, SF3A2, POLR3D, RFX7, AMBRA1, ACTR8, PSMA3, EXOSC3, BCKDHA, H4C1, YARS1, SNRPD2, NAT1, HJV, POP7, MICALL2, EFNB1, NDUFAF5, RPS15A, EMX1, HSPBAP1, PSMG2, EIF4EBP2, LSM10,
IMMP1L, GDI1, MAF1, TRMT11, ZNF76, PPRC1, ZBTB22, TOB1, CSNK1G3, SRBD1, HEATR3, MRE11, STEEP1, C8orf33, CBX5, PSMB4, LAMP1, TMEM106C, MTHFD1L, POMT1, ACLY, IKZF1, SCNN1G, GDF9, PALM,
FBXL14, MRPS10, MPP1, HDAC10, ZDHHC13, PSMA7, KIF22, STAT1, TSR1, MDM4, ATP23, SOS1, CSGALNACT2, MACROD1, ADIPOR2, SSBP1, CHD2, ESRP2, FPGS, MRPL4, RPA2, PRMT5, SMPD3, KLHL17, MASP2,
SRSF5, PPP2CB, TPD52, TPGS1, TRAF6, SHROOM1, STIL, WASF1, PAK2, DHX29, KAT14, MTMR2, KLHL6, ACAD10, DOCK8, ADSL, PLOD3, RNF141, RPS27, EAPP, RABGAP1L, PRPF40B, BKGD, LYSMD3, OPA1,
SPESP1, TOR1A, ZNF670-ZNF695, NFE2L2, PPTC7, TM2D1, TOE1, EOGT, RPL17-C18orf32, GPR137, LDB1, MAP2, HSPD1, CD82, CDK13, TVP23B, PRMT1, RIOX1, KNTC1, TMEM116, DCLRE1B, PBX3, CTSA, NDST2, KCTD13,
TEX30, ABTB1, APTX, EIF3B, RPS12, GALNS, HNRNPH1, RPS11, PGBD3, DHX8, TRIM15, ZNF35, TBC1D5, PSTK, CLN8, SLC35E2B, TP53INP1, SUPT7L, CCDC157, HDHD3, FHIP1B, SAAL1, CCDC120, COMMD5, BAZ2A,
SLC33A1, PTGR3, RNF6, YWHAZ, NOS3, CLPTM1, MND1, DNAAF5, INCENP, LETM2, PPT1, MPDU1, TMEM131L, POLR2F, IMPA1, ZSWIM3, ATOSA, NSUN5, TMEM129, MCU, SCO2, SMARCE1, TXNRD2, ELL2, ALG8,
CRELD2, SARS1, STX18, INPP5K, POLR3A, ANXA4, UXT, COX4I1, PACSIN1, DUSP5, INTS12, RNFT2, RRP7A, ZNF687, CDK1, LZTR1, BMS1, SH3BP5L, RIPK1, ADPRS, TFRC, SNU13, TRMT1, PPP1R3D, FXR1,
ATXN2, TAB1, ICE1, NOC2L, SERINC5, SLC16A10, HOMER2, PPP1R12C, MRPL16, CELF2, DNAAF1, H2BC4, UBP1, HERPUD2, NDUFV2, CDC34, PPP1R12B, PIP4K2B, PCDH9, DRC9, MEOX1, BRF1, POM121L2, NVL, HCLS1,
ZNF75D, CDC20B, MRPS30, TPM4, GRWD1, TRMT44, SEC63, SLC9A8, DNM2, ZNF628, EEF1AKMT4, ZNF718, RALB, ACSL1, IER2, CCDC30, PLEKHJ1, BCL2L1, RAP2B, STOM, SKP1, ALKBH1, NFKB1, SCP2, POLR1B,
MDH1B, FBXL13, VCPKMT, SPATS2, MTMR10, FCHO1, HNRNPK, EMC3, ZNF783, IQGAP2, ODC1, LRPAP1, DDIAS, CCS, DHRS1, HEG1, SRPK1, GGPS1, CHEK2, TPP1, WTAP, OTUB2, CCAR2, ST6GALNAC6, INTS15,
CHMP1B, MRPL9, SNX27, IRAK2, CHD4, TSEN15, ENOSF1, EIF5B, RUNX1, BCAS4, GUCY1B1, DBT, GSTP1, GSTO2, MYO1C, ECI1, SRSF6, RPL39, AGPAT3, ATP5MC2, RBFOX2, VRK3, C6orf52, DYNLL2, OSGIN2,
SEMA3B, ATP5MF, HM13, HPF1, DDIT4, KDM5A, LINC02693, TRAPPC2L, IPO7, SUMO2, ZC3H4, BHLHA15, RSPRY1, ZNF555, GGACT, CLCN2, NCBP2, KDM3A, SEMA4D, SIPA1L1, URB1, MAEA, P3H1, CNTROB, SPACA5,
NKIRAS2, CDC42EP4, NOC4L, RNF135, LRRC8D, SASH3, H1-3, ZNF839, PRMT2IP, NOP53, MIF4GD, HNRNPDL, DNAJC11, MTUS1, CLPB, CENPBD1P, RB1, TMEM138, LCP1, WDCP, ZNF24, TRIP10, OSBPL7, SRSF9, GMPPB,
FNBP4, SNX3, NDUFV3, NRDC, CALM3, ECSIT, RABGGTB, GPBP1L1, NCAPD2, SRP14, AP3B2, GOT1, DEF8, ITPR1, AGGF1, TSC22D4, DEXI, FAM151B, GABPB1, UBA5, RGS3, VTI1B, AP3B1, B9D1, BCS1L,
LZIC, PLEKHA8, NBAS, SULF2, CEP295, IL6ST, CCT4, CABLES2, MAPK6, DNAJC7, EPS15, C1orf21, ZMYM5, LAP3, PKN1, NHLRC4, ATF7IP2, EXOC7, ZNF385A, MED24, RPL21, MRPS31, GNAS, TMEM62, YEATS2,
ZSCAN5A, COA3, ANXA11, ATM, HEATR5A, ABI3BP, WWP2, POGLUT2, EXOSC5, TMEM145, LIAS, MRPL42, RRAS, GRB2, H3C15, PPARGC1A, TARS1, SUMF1, HMGN1, PABIR1, YY1, SLC5A6, RTN4IP1, NCOA3, ARGLU1,
NAV1, CALM2, NRIP1, SLC30A6, GATD1, TEX22, CAPN14, SNRPA1, RNF216, GAS2, PHLDA2, MEF2C, TRAPPC5, TPRN, SLC75A1, MED16, CHMP7, CHD9, BRSK1, DDX6, CEP250, GLRX5, AFF3, MAST2, MKNK2,
BLTP2, CAST, TIGD1, CARS2, WDR75, KCTD12, SLC25A32, CGRRF1, TMEM154, PINX1, MMP24OS, SBNO2, PSD, LDAF1, TMEM87A, NFE2L3, CCDC85C, SET, TBL3, PPID, USP16, TAF2, RPL36A-HNRNPH2, N4BP2, UBE2K,
SETD4, TMEM214, PTRH2, DDIT3, ZNF23, RPL23, ABHD14A-ACY1, NDUFB2, SUGP2, FBXO2, RMDN1, EEF1E1, PIK3R4, ELP6, C22orf46P, GALK2, PASK, H2BC26, IRX5, KNSTRN, MLLT1, MRPS25, COMMD4, GADD45A, MED11,
NADK2, ANAPC16, CWF19L2, MICALL1, TUBGCP4, TPRA1, DCTN1, BMI1, LRCH3, TMEM80, MTTP, C12orf57, MCRIP2, GNL3L, MON1A, MLH3, REEP5, SEMA3D, BTG2, CANT1, DHPS, ENPP3, GMEB2, DGAT2, CHRNA5,
SEC61G, SOCS7, GLI4, ZFP90, NDUFAF6, LYSMD4, ZNF585A, FADS2, TXN, C1orf216, MRPL49, RNF103, GUK1, CDK12, DTWD1, PDPK1, HSPA14, MSC, GOLT1B, JRK, DUSP12, PRRC1, MPV17, CSNK1A1, ABHD14B,
TTC33, PRPS1, ZNF518A, ZBBX, CZIB, CFAP77, RWDD1, BTBD1, PLEC, SARM1, ZNF3, RCCD1, NCOR2, RCOR1, DNAJA2, DPH2, BRMS1, CCDC69, FAAP20, ADPRM, ALDH18A1, IL6R, UBE3A, FBXL17, TMEM161A,
SDR42E1, DBR1, NHEJ1, IGLV2-14, ETFA, ZNF358, GMFB, TMEM105, NLRX1, C19orf53, ZNF345, CYRIB, SLC25A22, FGFR1OP2, PPP1R21, SEH1L, YWHAE, SYMPK, HESX1, EZR, SNX4, STK36, MAP4K3, ELL3, PIH1D1,
PAPOLG, STPG1, EVI2A, TYW3, RSAD1, DUSP6, VMAC, VARS1, TIMM9, CDK11A, ZNF709, RNF10, EPS8L1, HGSNAT, PRIM2, SCAMP2, DERA, TMEM9B, PLGRKT, PRDM11, SNX2, PELI1, KIF2A, ATP5F1B, PEBP1,
ARL5B, SDCCAG8, ATP8B2, NAGA, ABCB9, ANAPC4, SPTLC1, PLP2, FXN, DNASE1L3, SHC1, ATP2B1, NIFK, SRP19, CHIT1, HTRA2, APEX2, IER3IP1, TIMMDC1, TLE1, LETM1, ZNF443, BRIX1, FAM174A, UGDH,
NEK7, ECE2, BUD23, TCEANC2, ZNF784, PDIA5, HNRNPF, DNMT1, PIGP, OCIAD2, CEACAM7, ABCB7, GABARAPL1, DNAJB5, TMPO, DPY19L3, FAM13A, HAUS8, BET1, LRRC42, PGGHG, NFATC4, EMC8, ATP2B4, PRP4K,
RRP8, C8orf44, GSR, RHOA, MED28, LLPH, PIK3IP1, LYPLA2, ZNF134, TXN2, APEH, CCZ1B, ADRA1A, ERF, ZCCHC10, SMG8, NFYC, TMEM126A, VAV1, RIC8A, DNAJC19, FAM241B, NDE1, LPCAT1, TMEM177,
TATDN3, PRKDC, NCAPD3, ALG5, INIP, MRPS17, TMEM18, DHX33, EP400, PLEKHF1, GRAMD2B, NPEPL1, API5, DDN, ANAPC2, TNIP2, UNC45A, CREB3L4, LMBRD2, RPL10, PLEKHO2, PRELID3A, ESYT1, TIMM10B, NCK1,
FTSJ3, NF2, SLC4A4, CALR, PITRM1, MCM10, EFR3B, NDUFA7, NEU1, GALNT11, OTUD1, HMGA1, COX8A, F11R, METTL26, MBLAC2, PTGES3L, HAUS2, HSPH1, ALPK1, ARPC2, FAM91A1, TRAPPC6B, HNRNPR, TNRC6C,
VEGFA, UBR4, TCTA, SLIRP, METTL9, SPG21, MINDY2, TSSK6, CFAP61, MRPL1, DCUN1D5, ZNF326, XRCC2, ZFAND3, INO80B-WBP1, NICN1, CSRNP2, PLPP6, DPY30, PPP1R2, ZMPSTE24, RAD51B, OST4, CCDC87, STXBP5L,
NEIL2, PHAF1, SERF2, MANEA, GPR17, PLSCR1, RAB3GAP2, ZNF778, CUL1, MUTYH, CEP170, POLR3G, ZCCHC8, ZNF181, BCDIN3D, MPRIP, ASCC2, LHFPL1, NMT1, CFAP298-TCP10L, NAMPT, ZNF248, UCHL5, PARL, NIPBL,
GCC2, ZNHIT3, TIMM17B, GALT, DCAF5, ORC5, ZNF296, NR1H3, RCC1L, METTL2A, SLU7, C22orf39, AAAS, PSMD13, CREB3, BOLA3, PACSIN2, DMRT2, RFNG, SNUPN, PAFAH1B2, CCDC97, RBM14, ATRAID, PSMC1,
INKA2, MLXIP, PMVK, RHOG, DIDO1, NUP205, PFKL, MAD2L1BP, PTHLH, STARD10, DYRK2, FRS3, KCNG1, BDH2, IMP3, SLC39A3, CLINT1, BANK1, LINC02898, MTERF2, PDK2, ZNF521, NELFB, NDUFS7, ALKBH6,
FOXA3, NOL12, MXI1, KDM8, MYLK, NDUFB1, TBCC, KCTD3, DNAJB11, NCAPG2, MPHOSPH10, E2F6, NEK4, IFT140, UCHL1, SETDB1, PMPCB, MIX23, HERC4, JPT1, PIGX, TTI2, RNF126, ELP4, DOCK4,
SELENOT, PEX6, USP18, UBE2Q1, INTS6, RAB11FIP1, ARL5A, DVL2, DIAPH3, FAM234A, RAD51D, SPPL2A, UQCC5, ROMO1, HSP90AB1, UBE3B, TBPL1, RSRC1, LRR1, CHCHD10, EML2, RTKN2, SPTAN1, ZBTB40, HTATIP2,
SKIC8, CCDC102B, YTHDF2, EPC2, BEND3, RIOX2, AKAP8L, EP400P1, NCKAP1, SFXN2, DNM1, IGF2R, CTIF, DLG5, SPAG4, YOD1, GLB1, SECISBP2, HK2, BSG, NCKIPSD, AKR1A1, ZKSCAN1, COL1A1, PSMA1,
ZC3HC1, HELB, NAPRT, NFRKB, HIPK3, NLE1, PET117, FBXW11, GTF2B, SHCBP1, POU2F2, LEPROT, TOP2B, DESI2, PITPNB, STYK1, TMEM98, FBF1, CGAS, UFM1, RCN2, RELT, LARP4, MBD3, RGS16,
CALHM1, HGH1, KTI12, NAXE, TP63, RLN1, FAM171A1, C8orf76, THAP7, SLC16A1, SERGEF, TMEM87B, AKAP11, PTPN7, RGL1, DPCD, IL17RD, CDC16, DENND3, HDAC6, SURF2, SHLD3, TMBIM1, TTC32, CENPB,
MORN4, SNX12, GSPT2, NIP7, NDUFA10, FSIP2, SLC67A2, NBPF3, COPS4, COMMD3, SENP6, PSME3, UBL5, UBTF, CENPT, SSX2IP, ZSWIM4, TMX3, PCBP2, MRGBP, NFS1, PTOV1, TENT2, SF3B2, CD164,
STRAP, PARP10, VIM, POFUT3, METTL15, GNAI3, HNRNPA0, TXNDC9, FCHSD1, CACNA1D, POLD3, BIVM, LPCAT4, PCLAF, BBLN, PRELID3B, ZNF696, NOA1, SNX5, GPHRA, UGGT1, HERPUD1, RNF40, PRR14L, ANGEL1,
ZNF91, WDR45B, TTC13, B2M, OPTN, PSCA, DHX37, SYNM, LTN1, GMPPA, CD276, TUBB2A, SZRD1, UBE2A, CHD7, H2BC18, GOLGA4, PPP3R1, PPARD, CCDC39, GOLGB1, EPHX1, SULT6B1, KIF5B, NCEH1,
CHEK1, PPP2R2A, SLC48A1, OTUB1, SOWAHB, SKIDA1, ZNF473, RIMS3, JADE1, PTPN11, VRK1, RABGEF1, GPHN, KCTD20, JMJD1C, AFF4, NUCLEOLIN, GCLC, ARHGAP27, GRHL3, HELZ2, COASY, RBFA, SDF2, ENDOG,
ARHGAP23, TRAPPC12, DKC1, SNAPC3, CIAO2B, TMBIM6, ZNF621, RPL5, MIPEP, MAP2K4, DDX59, SSR2, SUPT6H, SAYSD1, ZDBF2, MTG2, PPP5D1P, SEC13, SAXO2, CCT7, TRAPPC3L, CD46, PLCB3, DGKZ, GTPBP4,
SPATA20, PIP5K1B, TNFRSF14, PTPDC1, NPTN, RPS17, TMEM160, TK1, PPP6R2, NACA, CLK4, LMAN2, RASGRP3, TRPC4AP, STAM2, GFPT1, NFIC, RAB22A, FIG4, DPP3, PINK1, RNF167, HMGN5, TRAFD1, NDUFAF7,
KCTD21, MVP, ANKRD36B, RO60, EP300, PTTG1, ZDHHC8, ASAH2B, KLHL27, SIKE1, TET3, EIF4A1, GTF2A2, NUDT1, FLAD1, ST6GAL1, ASNS, ZNF524, CCR10, IBA57, PRR34, HDAC4, PRKCSH, WDR89, CRAMP1,
RPL27, CAPRIN1, PLOD1, KIF15, GPR84, TMEM69, KANK2, RANBP2, CMPK2, ENTR1, FRG1, DNAH7, CCDC90B, CDPF1, ABCB10, MCTP2, CYTH1, MOGS, SH3BGRL, PARN, LSP1, ANP32B, P4HB, USP25, CDC40,
FZD7, SMAP1, BCL3, ZNF165, IGF2BP2, MSANTD2, POGK, CSNK2A2, ZNF611, KIF11, PEX11G, LSM5, ZNF20, TLE3, RPL7, VPS35, EIF4G3, SPPL2B, NRROS, RARS1, FAM86C1P, NIBAN3, SMPD2, THBS1, CCNA2,
SYAP1, SLC39A4, ZNF565, CREBL2, CREB1, SPRYD7, PSMD9, DUS1L, BRF2, KIF16B, MBD6, ZNF274, SPRING, SYTL1, TBL2, CBY2, PTPRG, BAD, ARCN1, FAM13B, RRAGC, RMI1, YIPF5, RHPN2, ATG4B,
KCTD9, BCL2L13, TBC1D31, AKT3, ESF1, WDR90, MACIR, RUFY3, GINM1, DUSP28, TRRAP, COX7A2, PPOX, ZFP1, MRFAP1L1, DERPC, GATAD1, CERK, FKBP7, ATP6V1G2, ITCH, TTYH2, CFAP52, FAAP24, MARS1,
DUSP2, NOP16, SMG1, STKLD1, YIPF7, FSAF1, SNX19, GGT1, RPL22, FIRRM, MEA1, BOD1L1, AARS2, TAF5, NQO2, THUMPD2, TRAPPC3, AZI2, CTSO, RTL5, POFUT2, CSTPP1, ZBTB12, DNM1L, NDUFA13,
EIF2B2, RBKS, BORA, NSD1, NDUFA2, SLX9, MAPK8IP3, DENND4C, PKNOX1, MESD, RNF2, C1R, DPYSL2, LRP12, UBE2V1, PPIL3, SLC9A1, TM9SF1, SRA1, MRPS34, NBPF11, PFKFB3, TOR4A, WWC1, DHFR,
MISP3, CYTIP, SNAPC4, DOCK9, UBE2T, FAM228B, CUEDC2, ADRM1, CLPTM1L, RIC1, TESMIN, MICOS10, CLOCK, TIRAP, NRBF2, UBAP1, SZT2, REEP4, MBOAT2, VIRMA, CFAP298, LCA5L, TMEM147, GFI1, FKBPL,
LNP1, EXOC8, ARHGAP24, STIP1, XKRX, TRA2A, HIVEP1, RGS9, IKZF4, CRACR2A
